CREBL2 (cAMP responsive element binding protein like 2)
Homo sapiens, ChEA3, ARCHS4 co-expression library

Content: the 300 genes whose expression follows the factor's most closely across public RNA-seq samples

Co-expressed genes (300):
GNS, CTSZ, SIRPA, CD68, PSAP, FPR3, CYBB, CTSB, C1QC, CREG1, ASAH1, PLEKHO2, KCTD12, LAMP1, LHFPL2, MGAT1, MAN2B1, GPNMB, SLAMF8, SLC15A3, MRC1, CSF1R, LIPA, PTPRJ, IL13RA1,
EMILIN2, NPL, C1QA, CCR1, OGFRL1, CTSS, SLCO2B1, EPB41L3, RAPGEF1, ACP5, CYP27A1, MAFB, PICALM, GM2A, ADA2, FCGRT, TMBIM1, CD81, ARHGEF11, CMTM6, CD163, GRN, CCR5, IFI30, HLA-DRB1,
RHOQ, ATP6V1B2, EFR3A, HEXB, TGOLN2, ACSL1, CDC50A, MDFIC, ABR, TLR4, CMKLR1, ISY1-RAB43, LILRB4, ITM2B, ZNRF2, MS4A7, GASK1B, SIGLEC1, TBC1D2B, NPTN, CD4, ARHGAP31, PLA2G7, PLEKHM2, C3AR1,
CTSD, NUCB1, TFEC, UBL3, TGFBR2, KIAA0930, IL10RA, GSN, PFKFB3, CAPG, AP1B1, CTSH, C1QB, IQGAP1, PLXDC2, TMT1A, NMTRS-TGA3-1, IGHD1-1, IGHD1-14, IGHD1-20, IGHD1-26, IGHD1-7, IGHD1OR15-1A, IGHD1OR15-1B, IGHD2-21,
IGHD4-11, IGHD4-17, IGHD4-23, IGHD4-4, IGHD4OR15-4A, IGHD4OR15-4B, IGHD5-12, IGHD5-18, IGHD5-24, IGHD5-5, IGHD5OR15-5A, IGHD5OR15-5B, IGHD6-13, IGHD6-19, IGHD6-25, IGHD6-6, IGHD7-27, IGHVIII-22-2, TRBD1, TRDD1, TRDD2, TRDD3, TRIM60P10Y, ELOCP4, IGHD3OR15-3A,
IGHD3OR15-3B, CD14, KRTAP5-14P, CYFIP1, TSPY21P, GIMAP8, USP12, FGL2, YWHAEP2, MINK1, MBD2, ARAP1, ELOCP13, NPC2, MTND3P3, TNFRSF14, IGHD2OR15-2A, IGHD2OR15-2B, HLA-DMB, TSPY16P, PILRA, ZBTB4, PPP3R1, TPT1, PRKAR1A,
SNX10, FLVCR2, KLF13, SCARB2, TLN1, CBX7, CD84, ELOCP9, UHMK1, GAA, HLA-DPA1, GRINA, MTPN, RETSAT, ALDH2, CDY8P, ITGB2, LACC1, EFCAB14, TDP2, ANO6, BCL2L2, MAOA, RAP1A, MSR1,
MTND3P20, TPRG1L, MS4A6A, RPS6KA1, PNPLA6, IGKV1D-22, TPP1, MRAS, MGLL, LAPTM5, EPHX1, PI4K2A, TYROBP, FCER1G, GAS7, TNS3, TLR2, SCPEP1, DMXL2, ACTR2, SLC31A2, ITGAM, DPYD, STAB1, CYBRD1,
MS4A4A, SQOR, TLR8, LRP1, RNF11, NR1H3, RNF19B, IGSF6, CCNY, WDR81, ARF3, CHMP4B, CAB39, NCF2, NCOA4, TNFSF13, RNF13, BHLHE41, IGKV2D-36, CMPK1, AIDA, SERINC3, CD86, CTSL, HCK,
WIPF1, GNAI2, APH1A, SNRPD1, ANXA11, ZDHHC20, APOL3, KLF9, SIGLEC9, TNIP1, PCGF5, PLXND1, DNAJB2, CD274, NEK7, HLA-DPB1, ADH1B, SLC6A6, ADAMDEC1, CPEB2, MMP12, PRKCD, TNS1, SNRPA1, MGAT5,
APOL6, DNAJC5, GGTA1P, CHAF1B, HLA-A, RETREG2, MFSD1, ATP13A3, ERAP1, SLC36A1, BRK1P2, ANKH, F13A1, PCLAF, IDS, SNRPC, PCYT1A, LGMN, NBR1, SUCNR1, MPEG1, MAP3K5, TFE3, FNIP2, NHP2,
GPR34, RGL1, SELENOP, CDKN1B, ELOCP10, ELOCP34, NAGA, UBE2Z, IL6ST, TIMP2, SLC7A7, RAB5C, CLEC10A, DOCK11, MYO9B, RAB7B, RAB5B, CRIPTOP1, FBXL3, TLE5, IGHVII-67-1, PLEKHO1, TBC1D9, N4BP1, RNASE6
